autolysosome membrane
Mus musculus, Gene Ontology annotations

A lipid bilayer that surrounds an autolysosome, a single-membrane-bounded vesicle in which endogenous cellular material is degraded.

Identifier: GO:0120281
Parent terms: is a lysosomal membrane; part of autolysosome
Aspect: cellular component
Evidence codes: IEA electronic annotation; ISO sequence orthology; ISS sequence or structural similarity

Genes annotated directly (3):
- H2-Eb1 (histocompatibility 2, class II antigen E beta): located in, ISO
- H2-Eb2 (histocompatibility 2, class II antigen E beta2): located in, ISO
- Stx17 (syntaxin 17): is active in, ISO | located in, ISS; IEA; ISO

Genes annotated directly: located in, ISS; IEA; ISO (4):
Plekhm1, Rab30, Rab39a, Rab39b
